organizer
Homo sapiens, Harmonizome dataset GeneRIF Biological Term Annotations

Set type: biological term
Association: gene-biological term associations from literature-supported statements describing functions of genes
Measurement: association by literature curation

Genes (27):
GABRB3, C6orf89, NUCLEOLIN, NCF1, ABCC2, PDIA2, GPHN, RHOA, AKAP12, GLI1, CD81, RPTOR, LRRC4, NEWENTRY, SCYL1, AGT, SATB1, UBTF, RDX, ARHGEF2, MECP2, TM4SF1, ZIC3, IMMT, PATJ,
ACVR2A, GSC
